Organism: Homo sapiens
Source: Harmonizome dataset Pathway Commons Protein-Protein Interactions
Set type: interacting protein
Association: protein-protein associations from low-throughput or high-throughput protein-protein interaction data
Measurement: association by data aggregation

Genes (732):
PEG10, RPL4, HAUS6, RPS28, GPKOW, PINX1, HNRNPH1, GRWD1, EIF2S1, TOX4, EIF3A, ANXA2, TARDBP, RPP38, ACLY, CCT3, AIMP2, DDX46, ACTN1, MTFMT, CKAP4, SF3A3, UTP14A, RPP40, LRRC47,
ATP5PB, LACTB, CCT4, TSN, RPLP0, DUS3L, MRPS9, DDRGK1, SERBP1, SLTM, DHX9, MYO1C, TARS2, SNRPD1, DDX18, HECW2, GTPBP4, MRPS27, KARS1, ILF3, DNAJC9, PABPN1, GTF3C4, PLCD3, HPSE,
H4C6, TECR, DICER1, MRPL18, FIP1L1, NOM1, NELFCD, NUDT21, PCBP1, MYO1B, U2AF1, POLR3D, EPB41L1, PES1, TJP2, ZFR, MPHOSPH10, RPS3, CAVIN3, RPSA, CSNK2A2, FAR1, CSNK2B, LRRC59, GSN,
HMGB3, FUS, HSDL2, BCAS2, DAP3, CSNK2A1, TUBA1C, XRCC5, MARCKS, MIDEAS, RBM19, EIF3F, HNRNPL, RPS20, SRRM1, DHX16, GEMIN5, MRPS15, TRMT6, MOGS, CCT7, CAPRIN1, RPL27, HNRNPR, CLPX,
TOP2A, CHCHD1, RRS1, IGF2BP2, DAZAP1, DDX54, SGPL1, H1-2, POLR2E, ZCCHC3, PUS7, RPL10A, DNAJC13, RPS15A, MRPS23, RPL31, HS2ST1, RPS10, IK, CCT6A, LUC7L2, UBAP2L, PECR, ALKBH7, ASPH,
BRI3BP, SNRPA, NMT1, POLR2C, PTBP1, DDX3X, HSPA5, MRPS22, RBM15, RBM3, MCM3, H1-5, HNRNPH2, MAGT1, EIF3D, TRA2B, LAMA5, STAU1, DEK, CCAR1, EIF4G3, RPN2, TFB2M, NOP14, CCDC124,
PTCD1, CCT2, NUCLEOLIN, POP5, GTPBP10, TUFM, RPL24, PRP4K, HSPA1B, RTRAF, NOP9, RPL36A, ZC3H11A, TARBP2, EIF4E, YBX1, EWSR1, MCM5, MTDH, PSPC1, SFPQ, RPL26, RPL23A, KPNA2, RNMT,
IARS1, IGF2BP1, DECR1, TOP1, NOC3L, POLR2I, PARP1, UBA52, TRIM28, DHX30, ACOT9, RBM27, DDX50, LARP4, ZFP91, ACTR3, NEDD8, HNRNPDL, IQGAP1, RPL22, CCDC86, SND1, MYBBP1A, RPL17, CSTF3,
H1-1, KCTD12, NUP153, NAA38, RPLP1, RPL5, THBS1, ACTC1, MPO, RPL37, UBC, LSM6, HNRNPF, METTL17, FEN1, DDOST, GPATCH4, NOC4L, PUF60, LARP1, PLK1, RPL10, PEG3, SRSF7, RBM10,
HSPA9, HSPD1, PYCR3, INPPL1, SNRPE, RPL37A, TF, DDX39B, POLR2A, PRRC2C, FXR1, POLR1C, RPL27A, UTP23, MRPS2, HMGB2, H3-3A, RPL26L1, MOV10, POP4, ELAVL1, PLOD1, HDAC1, LUC7L, ATP9A,
RPS23, PNPLA6, RBM28, DNAJB11, NELFA, GTF2I, ESYT1, SMARCC1, KPNB1, SLC1A3, PHF5A, USP39, NME2, FASTKD2, UPF1, AP2M1, LUC7L3, NSD2, PRMT1, NOB1, YBX3, APEX1, HADHA, DDB2, PPM1G,
THRAP3, SRSF6, ME2, HNRNPA1L2, DPY30, SORL1, GNB2, SPTAN1, POLR2B, KIF2A, VARS2, TRMT112, RPS15, MYL6, RPL18, ARHGEF2, GTF3C1, PRPF31, HNRNPK, DDX6, TIA1, TUBB, SLC25A5, DDX17, FN1,
SRPK2, SLC25A3, SLC27A2, DARS1, DBR1, PSIP1, HNRNPA0, YARS2, POP7, MRPL24, RPL14, EPRS1, UFL1, PRPF6, RBMX, NOA1, RPP30, SRP14, HNRNPA1, RPS2, EHHADH, SNRPA1, MATR3, FARP1, MRPS31,
STRIP1, LIN28A, HDLBP, IGF2BP3, PRPF3, CHD4, CAVIN1, MAP4, PTRH2, EIF6, RBM26, ATAD3A, ABT1, RPS16, RPL36, AIFM1, USP10, GNL3, NXF1, NOP53, LRPPRC, RPN1, FLNB, EIF4G1, ATP5F1D,
PRKDC, SUMO2, HADHB, SPTBN1, ATP5F1A, HNRNPC, SRRM2, PABPC1, TFPI, PELP1, TRMT61A, ZNF622, RBM39, HNRNPUL2, HNRNPU, DDX21, NOP2, MRPL9, ZC3H15, HKDC1, RPL35, SART1, TBL2, MRPL12, EIF4A1,
SRSF5, WDR18, RPS4X, ELOC, MARK2, MRPS18B, ACTB, AIMP1, HNRNPA2B1, RUVBL2, SF3B1, CIRBP, ASCC2, LARP7, IMPDH2, AP2A1, SNRPB2, TRIP12, RPL6, PGD, SRSF9, SIRT7, EPB41, SRSF4, TAF15,
RPS14, MRPS14, ARSB, ALYREF, MRPS34, RPS26, RPS9, SMU1, JUP, RPL7A, FGFBP1, RPS13, TJP1, RALY, MICU2, CDK2AP1, RBBP4, RPS17, EIF3L, USP7, AP2B1, SCYL2, CTCF, TSLIG3B, HSD17B4,
SSB, HNRNPLL, MKI67, RPP25, CWF19L1, SSR4, RUVBL1, NARS1, TRUB2, SREK1, ESF1, EXOSC5, NPM1, NELFB, SOX2, EEF1G, SCAF4, RPS18, BMS1, HP1BP3, MRPS28, EMG1, RPS11, MRM1, LYAR,
SF3A1, CPSF1, NOC2L, INTS1, HSPA8, TMEM109, XRCC6, RBM17, QARS, SYNCRIP, POLR3C, NIPSNAP1, NOLC1, PKP3, SNRPD3, RPL8, SRSF1, GNL2, MLF2, PUS1, UBB, XRN2, RBM14, HNRNPA3, CPSF2,
RCC1, DDX55, NAT10, EIF3I, HNRNPAB, AKAP8, AHNAK, CKAP5, FAM120A, HACD3, TUBA4A, PIP4K2A, HARS2, DDX23, PRPF8, LARP4B, SPATS2L, ASF1B, LUZP2, PPP1R10, MRPS7, ACTR2, CAPZB, EP400, RPL38,
HEXIM2, ABCF1, RPS3A, MRPL41, GOLGA2, CPT1A, LARS1, DNAH2, EIF3G, CLTC, KHSRP, EBNA1BP2, ATP5F1C, SDAD1, SNRNP70, RPL13A, WDR36, DHCR24, ESYT2, ZNF787, MYH9, EXOSC6, BYSL, GLYR1, CAND1,
RPS29, MRPS17, FUBP3, SLC3A2, EIF2S3, PRPF19, TCP1, RPL13, EIF3E, UNC45A, HNF4A, SRPRB, ASCC3, PUM3, GUF1, ZC3HAV1, MRPL48, API5, TIAL1, DHX38, RFC1, SRP9, EIF4B, RPL21, IFI16,
KHDRBS1, TRMT2A, POLR1A, RPL3, MRPL47, MICU1, HEXIM1, TSR1, DRG1, RBBP7, ZRANB2, PPP1CA, NOP58, SRPRA, MRPL43, CDC5L, EIF5B, PNO1, GTF3C5, MRPL40, SYNE1, CDC42, SLIRP, SRPK1, PTBP3,
SRSF3, RPS7, EIF4H, CPSF6, TFRC, HDAC2, U2SURP, SOX15, ZNF326, DDX56, DDX1, NOP56, RBM42, RPS25, SF3B2, EIF3C, SNRNP200, AKAP1, RTCA, MYH14, G3BP1, SUPT16H, SNRPD2, RPL15, GNB1,
DBN1, NSUN2, CCT8, UBTF, AGBL1, PLRG1, EIF3M, MARS1, RARS1, HNRNPUL1, RPS4Y1, CCT5, RPL36AL, PYCARD, SIRT1, EML4, SHOC2, CUL3, HMGB1, POLR1G, HTATSF1, H1-10, IMP3, RRP12, NOP16,
GTF3C2, MTREX, NCAPD3, RPS27, EIF3K, RPLP2, ARRB1, DDX27, MRPL15, UTP3, CHLSN, DDX47, RPS12, DDX5, NME1, ASF1A, RPS6, EEF1B2, CNBP, H1-0, TMEM214, ATP5F1B, G3BP2, RPL32, GNB4,
ESR1, EEF1D, SNU13, EIF2S2, NUMA1, FMR1, FBL, ZC3H4, PTCD3, LSM14A, EFTUD2, EIF3H, C1QBP, RTCB, SRSF11, RPL11, HNRNPD, RASAL3, EXOSC4, COPS5, RPL19, CSNK1A1, P4HB, RPS8, CBL,
RPL18A, ATP5PD, DHX15, PRPF4, NAP1L1, PGAM5, SNRPC, CUL1, RPL7, RPL23, RBM34, DDX28, YTHDF2, CSDE1, FTSJ3, POLRMT, HNRNPM, SUPV3L1, DHRS2, BCLAF1, MRPL16, WDR6, EPB41L5, CPSF7, U2AF2,
NELFE, EIF3B, STRAP, TSLIG3A, SRSF2, ILF2, DKC1, NONO, MRPS16, GTPBP1, RPS24, TOP2B, SUB1, FUBP1, NRF1, MRPS12, TCOF1, SF3B5, POLD1, RSL1D1, MRPS26, FLNA, SSBP1, HJURP, MRPS35,
SF3B3, CLPB, MYO6, CNP, POLR3A, TFAM, SF3B4

Gene list: POP1
processing of precursor 1, ribonuclease P/MRP subunit (S. cerevisiae). This gene encodes the protein subunit of two different small nucleolar ribonucleoprotein complexes: the endoribonuclease for mitochondrial RNA processing complex and the ribonuclease P complex. The encoded protein is a ribonuclease that localizes to the nucleus and functions in pre-RNA processing. This protein is also an autoantigen in patients suffering from connective tissue diseases. Alternative splicing results in multiple transcript variants. [provided by RefSeq, Mar 2009] (NCBI Entrez Gene Database, 10940)
Link: http://www.ncbi.nlm.nih.gov/gene/10940
